PIWIL3 (Homo sapiens): relations recorded in curated interaction databases

PIWIL3 interacts with DICER1 (BioGRID) [PMID 12906857]; FBXL13 (BioGRID) [PMID 29348145]; PINK1 (BioGRID) [PMID 31300519].